rno-miR-471-5p
Rattus norvegicus, miRDB v6.0

Method: targets predicted by MirTarget, scored from 50 to 100; a score above 80 is most likely real

Predicted targets, score 80 to 90 (3):
- Dlst (dihydrolipoamide S-succinyltransferase)
- Foxd1 (forkhead box D1)
- Tnrc6a (trinucleotide repeat containing adaptor 6A)

Predicted targets, score 90 to 100 (1):
Schip1
